Organism: Mus musculus
Source: NCI-Nature Pathway Interaction Database, Enrichment Map gene sets
Note: members projected from human orthologs

Genes (9):
Edn1, Ednra, Egf, Egfr, Grb2, Hras, Mtor, Shc1, Sos1

Pathway: EGFR-dependent Endothelin signaling events
